regulation of organ growth
Homo sapiens, Harmonizome dataset GO Biological Process Annotations 2025

Any process that modulates the frequency, rate or extent of growth of an organ of an organism. (Gene Ontology, GO_0046620)

Link: http://amigo.geneontology.org/amigo/term/GO:0046620
Set type: biological process
Association: gene-biological process associations from curated gene annotations
Measurement: association by literature curation

Genes (8):
DUSP6, LATS1, LATS2, PTEN, SOD1, WWC1, WWC2, WWC3
